# Leigh disease

Organism: Homo sapiens
Source: Rat Genome Database disease ontology annotations
Evidence codes: EXP inferred from experiment; IAGP association of genotype and phenotype; ISO sequence orthology; ISS sequence or structural similarity; NAS non-traceable author statement; TAS traceable author statement

A cytochrome-c oxidase deficiency disease characterized by progressive loss of mental and movement abilities. Symptoms usually begin between ages of three months and two years and include loss of appetite, vomiting, irritability and seizure activity.

Genes annotated directly (68):
- NDUFA9 (NADH:ubiquinone oxidoreductase subunit A9): IAGP from ClinVar PMID:25741868
- NDUFS3 (NADH:ubiquinone oxidoreductase core subunit S3): EXP from CTD PMID:14729820; IAGP from ClinVar; IAGP from ClinVar PMID:17576681; 2 more
- LIPT1 (lipoyltransferase 1): IAGP from ClinVar PMID:25741868
- IARS2 (isoleucyl-tRNA synthetase 2, mitochondrial): IAGP from ClinVar PMID:25130867
- GFM1 (G elongation factor mitochondrial 1): IAGP from ClinVar PMID:16199547
- NDUFS1 (NADH:ubiquinone oxidoreductase core subunit S1): IAGP from ClinVar; IAGP from ClinVar PMID:25741868; IAGP from ClinVar PMID:28492532
- COX15 (cytochrome c oxidase assembly factor COX15): IAGP from ClinVar; IAGP PMID:15235026; IAGP from ClinVar PMID:25741868; 1 more
- MT-ATP6 (mitochondrially encoded ATP synthase 6): IAGP from ClinVar; IAGP from ClinVar PMID:16050984; IAGP from ClinVar PMID:16217706; 14 more
- SDHA (succinate dehydrogenase complex flavoprotein subunit A): IAGP from ClinVar; IAGP from ClinVar PMID:11423010; IAGP from ClinVar PMID:1492653; 8 more
- MT-CO1 (mitochondrially encoded cytochrome c oxidase I): IAGP from ClinVar; IAGP from ClinVar PMID:10590437; IAGP from ClinVar PMID:15647368; 2 more
- LOC112529895: IAGP from ClinVar; IAGP from ClinVar PMID:28492532
- LOC125371495: IAGP from ClinVar PMID:25741868
- ECHS1 (enoyl-CoA hydratase, short chain 1): EXP from CTD PMID:25125611; IAGP from ClinVar PMID:25393721
- MT-ND3 (mitochondrially encoded NADH dehydrogenase 3): IAGP from ClinVar; IAGP from ClinVar PMID:11456298; IAGP PMID:14705112; 1 more
- FOXRED1 (FAD dependent oxidoreductase domain containing 1): IAGP from ClinVar; IAGP from ClinVar PMID:20818383; IAGP from ClinVar PMID:25741868; 1 more
- SERAC1 (serine active site containing 1): IAGP from ClinVar PMID:25741868
- SLC19A3 (solute carrier family 19 member 3): ISO from OMIA PMID:10664957
- COQ9 (coenzyme Q9): IAGP from ClinVar PMID:25741868
- KGD4 (alpha-ketoglutarate dehydrogenase subunit 4): IAGP from ClinVar
- FASTKD2 (FASTK mitochondrial RNA regulator 2): IAGP from ClinVar PMID:25741868
- FARS2 (phenylalanyl-tRNA synthetase 2, mitochondrial): IAGP from ClinVar PMID:22833457; IAGP from ClinVar PMID:25741868
- FBXL4 (F-box and leucine rich repeat protein 4): IAGP from ClinVar; IAGP from ClinVar PMID:23993193; IAGP from ClinVar PMID:25741868
- MTFMT (mitochondrial methionyl-tRNA formyltransferase): IAGP from ClinVar PMID:21907147; IAGP from ClinVar PMID:25741868
- MT-TI (mitochondrially encoded tRNA isoleucine): IAGP from ClinVar PMID:10590437
- NDUFS2 (NADH:ubiquinone oxidoreductase core subunit S2): IAGP PMID:20819849
- PYROXD2 (pyridine nucleotide-disulphide oxidoreductase domain 2): IAGP from ClinVar PMID:25741868
- NDUFAF2 (NADH:ubiquinone oxidoreductase complex assembly factor 2): IAGP from ClinVar; IAGP from ClinVar PMID:16200211; IAGP from ClinVar PMID:18180188; 4 more
- TPK1 (thiamin pyrophosphokinase 1): IAGP from ClinVar PMID:17576681
- DLAT (dihydrolipoamide S-acetyltransferase): IAGP from ClinVar PMID:25741868
- MT-ND4 (mitochondrially encoded NADH dehydrogenase 4): IAGP from ClinVar; IAGP from ClinVar PMID:14581685; IAGP from ClinVar PMID:17022785; 1 more
- SCO1 (synthesis of cytochrome C oxidase 1): IAGP from ClinVar; IAGP from ClinVar PMID:17576681; IAGP from ClinVar PMID:25741868; 1 more
- LRPPRC (leucine rich pentatricopeptide repeat containing): IAGP from ClinVar; IAGP PMID:12529507; IAGP from ClinVar PMID:25741868; 2 more
- MT-TW (mitochondrially encoded tRNA tryptophan): IAGP from ClinVar; IAGP from ClinVar PMID:19349200
- NDUFAF6 (NADH:ubiquinone oxidoreductase complex assembly factor 6): IAGP from ClinVar PMID:25741868
- SDHC (succinate dehydrogenase complex subunit C): ISS from MouseDO
- NDUFS4 (NADH:ubiquinone oxidoreductase subunit S4): EXP from CTD PMID:11181577; IAGP from ClinVar; IAGP from ClinVar PMID:10944442; 12 more
- MT-ATP8 (mitochondrially encoded ATP synthase 8): IAGP from ClinVar; IAGP from ClinVar PMID:11062027; IAGP from ClinVar PMID:1757091; 4 more
- MT-ND1 (mitochondrially encoded NADH dehydrogenase 1): IAGP from ClinVar; IAGP from ClinVar PMID:10520236; IAGP from ClinVar PMID:10590437; 16 more
- BCS1L (BCS1 ubiquinol-cytochrome c reductase complex chaperone): IAGP from ClinVar; IAGP from ClinVar PMID:17314340; IAGP from ClinVar PMID:24033266; 1 more
- MT-TH (mitochondrially encoded tRNA histidine): IAGP from ClinVar PMID:10590437
- TACO1 (translational activator of cytochrome c oxidase I): EXP from CTD PMID:19503089
- MT-CO2 (mitochondrially encoded cytochrome c oxidase II): IAGP from ClinVar; IAGP from ClinVar PMID:10590437; IAGP from ClinVar PMID:11799391; 6 more
- DLD (dihydrolipoamide dehydrogenase): IAGP from ClinVar; IAGP from ClinVar PMID:25741868; IAGP from ClinVar PMID:28492532
- VPS13D (vacuolar protein sorting 13 homolog D): IAGP from ClinVar PMID:25741868
- NDUFAF5 (NADH:ubiquinone oxidoreductase complex assembly factor 5): IAGP from ClinVar; IAGP from ClinVar PMID:16199547; IAGP from ClinVar PMID:17576681; 2 more
- MT-ND5 (mitochondrially encoded NADH dehydrogenase 5): IAGP from ClinVar; IAGP from ClinVar PMID:10590437; IAGP from ClinVar PMID:11102991; 13 more
- COX10 (cytochrome c oxidase assembly factor heme A:farnesyltransferase COX10): IAGP from ClinVar; IAGP from ClinVar PMID:22592081; IAGP from ClinVar PMID:23814038; 2 more
- MT-CO3 (mitochondrially encoded cytochrome c oxidase III): IAGP from ClinVar; IAGP from ClinVar PMID:11063732; IAGP from ClinVar PMID:15823923; 3 more
- MT-CYB (mitochondrially encoded cytochrome b): IAGP from ClinVar; IAGP from ClinVar PMID:10329023; IAGP from ClinVar PMID:10453733; 12 more
- ATP5PO (ATP synthase peripheral stalk subunit OSCP): IAGP from ClinVar PMID:25741868
- MT-TL1 (mitochondrially encoded tRNA leucine 1 (UUA/G)): IAGP from ClinVar PMID:10799437
- NDUFA10 (NADH:ubiquinone oxidoreductase subunit A10): IAGP from ClinVar; IAGP from ClinVar PMID:25741868; IAGP from ClinVar PMID:28492532
- NDUFV1 (NADH:ubiquinone oxidoreductase core subunit V1): IAGP from ClinVar; IAGP from ClinVar PMID:10080174; IAGP from ClinVar PMID:11349233; 4 more
- ERCC8 (ERCC excision repair 8, CSA ubiquitin ligase complex subunit): IAGP from ClinVar PMID:25741868
- MT-ND6 (mitochondrially encoded NADH dehydrogenase 6): IAGP from ClinVar; IAGP from ClinVar PMID:11241853; IAGP from ClinVar PMID:15637703; 5 more
- MT-ND4L (mitochondrially encoded NADH 4L dehydrogenase): IAGP from ClinVar; IAGP from ClinVar PMID:10590437; IAGP from ClinVar PMID:19394449
- MT-TK (mitochondrially encoded tRNA lysine): IAGP from ClinVar PMID:12784281; IAGP from ClinVar PMID:31965079
- SOD2 (superoxide dismutase 2): ISS from MouseDO
- MT-ND2 (mitochondrially encoded NADH dehydrogenase 2): IAGP from ClinVar; IAGP from ClinVar PMID:10590437; IAGP from ClinVar PMID:11820805; 6 more
- PARL (presenilin associated rhomboid like): ISS from MouseDO
- SURF1 (SURF1 cytochrome c oxidase assembly factor): EXP from CTD PMID:16765830; IAGP from ClinVar; IAGP from ClinVar PMID:1044388; 23 more
- GFM2 (GTP dependent ribosome recycling factor mitochondrial GFM2): IAGP from ClinVar PMID:25741868
- NDUFS7 (NADH:ubiquinone oxidoreductase core subunit S7): IAGP from ClinVar; IAGP from ClinVar PMID:10330338; IAGP from ClinVar PMID:25741868; 1 more
- HTRA2 (HtrA serine peptidase 2): IAGP from ClinVar PMID:25741868
- TIMMDC1 (translocase of inner mitochondrial membrane domain containing 1): IAGP from ClinVar PMID:25741868
- MT-TV (mitochondrially encoded tRNA valine): IAGP from ClinVar; IAGP from ClinVar PMID:11799391
- NDUFS8 (NADH:ubiquinone oxidoreductase core subunit S8): IAGP from ClinVar; IAGP from ClinVar PMID:25326637; IAGP from ClinVar PMID:25741868; 1 more
- NDUFA12 (NADH:ubiquinone oxidoreductase subunit A12): IAGP from ClinVar; IAGP from ClinVar PMID:25741868

Further genes annotated to more specific terms (2):
PC, PDHA1

Identifier: DOID:3652
Synonyms: infantile Leigh disease; infantile necrotizing encephalomyelopathy; infantile subacute necrotizing encephalopathy; juvenile Leigh disease; juvenile subacute necrotizing encephalomyelopathy; juvenile subacute necrotizing encephalopathy
Parent terms: is a cytochrome-c oxidase deficiency disease; is a Pyruvate Metabolism, Inborn Errors; is a Metabolic Brain Diseases, Inborn
Child terms with annotated genes: mitochondrial short-chain enoyl-CoA hydratase 1 deficiency (1); 3-methylglutaconic aciduria with deafness, encephalopathy, and Leigh-like syndrome (1); French Canadian Leigh disease (2); Leigh Syndrome due to Mitochondrial Complex IV Deficiency (1); Maternally Inherited Leigh Syndrome (2); Leigh Necrotizing Encephalopathy due to Pyruvate Carboxylase Deficiency (1); Leigh Syndrome, X-Linked (1); Leigh Syndrome Due To Mitochondrial Complex I Deficiency (3); Lipoyltransferase 1 Deficiency (1)
